Organism: Homo sapiens
Source: Harmonizome dataset CTD Gene-Disease Associations
Set type: disease
Association: gene-disease associations by manual literature curation
Measurement: association by literature curation

Genes (49):
- TGFA (transforming growth factor alpha)
- MKI67 (marker of proliferation Ki-67)
- AGT (angiotensinogen)
- NOS3 (nitric oxide synthase 3)
- NOS2 (nitric oxide synthase 2)
- PECAM1 (platelet and endothelial cell adhesion molecule 1)
- VEGFA (vascular endothelial growth factor A)
- EDN1 (endothelin 1)
- NPPA (natriuretic peptide A)
- IL1B (interleukin 1 beta)
- CASP3 (caspase 3)
- SELP (selectin P)
- TNF (tumor necrosis factor)
- COL3A1 (collagen type III alpha 1 chain)
- MMP9 (matrix metallopeptidase 9)
- VCAM1 (vascular cell adhesion molecule 1)
- IL1A (interleukin 1 alpha)
- AKT1 (AKT serine/threonine kinase 1)
- IL6 (interleukin 6)
- IL10 (interleukin 10)
- ICAM1 (intercellular adhesion molecule 1)
- CTNNB1 (catenin beta 1)
- LEP (leptin)
- PPARG (peroxisome proliferator activated receptor gamma)
- NPPB (natriuretic peptide B)
- TGFB1 (transforming growth factor beta 1)
- ANGPTL4 (angiopoietin like 4)
- CDKN1B (cyclin dependent kinase inhibitor 1B)
- MMP8 (matrix metallopeptidase 8)
- EPOR (erythropoietin receptor)
- CCND1 (cyclin D1)
- SOD2 (superoxide dismutase 2)
- CAV1 (caveolin 1)
- MMP3 (matrix metallopeptidase 3)
- EGR1 (early growth response 1)
- IGF1 (insulin like growth factor 1)
- KDR (kinase insert domain receptor)
- CDKN1A (cyclin dependent kinase inhibitor 1A)
- PPARA (peroxisome proliferator activated receptor alpha)
- EGFR (epidermal growth factor receptor)
- CCL2 (C-C motif chemokine ligand 2)
- IL18 (interleukin 18)
- RELA (RELA proto-oncogene, NF-kB subunit)
- FASLG (Fas ligand)
- ADIPOQ (adiponectin, C1Q and collagen domain containing)
- HMOX1 (heme oxygenase 1)
- CAT (catalase)
- PTGES (prostaglandin E synthase)
- MAPK9 (mitogen-activated protein kinase 9)

Gene set: Hypertrophy, Right Ventricular
Link: http://ctdbase.org/detail.go?type=disease&acc=MESH:D017380
